WFDC3 (Homo sapiens): relations recorded in curated interaction databases

WFDC3 interacts with GET3 (IntAct/BioGRID) [PMID 32296183]; LCE1F (IntAct/BioGRID) [PMID 32296183]; MICA (BioGRID) [PMID 33961781].